Organism: Homo sapiens
Source: miEAA, miRTarBase mature

microRNAs (2):
- hsa-miR-149-5p
- hsa-miR-20a-5p

microRNA set: MAD1L1
